Set: GFER
Species: Homo sapiens
Database: Harmonizome dataset Pathway Commons Protein-Protein Interactions
Description: growth factor, augmenter of liver regeneration. The hepatotrophic factor designated augmenter of liver regeneration (ALR) is thought to be one of the factors responsible for the extraordinary regenerative capacity of mammalian liver. It has also been called hepatic regenerative stimulation substance (HSS). The gene resides on chromosome 16 in the interval containing the locus for polycystic kidney disease (PKD1). The putative gene product is 42% similar to the scERV1 protein of yeast. The yeast scERV1 gene had been found to be essential for oxidative phosphorylation, the maintenance of mitochondrial genomes, and the cell division cycle. The human gene is both the structural and functional homolog of the yeast scERV1 gene. [provided by RefSeq, Jul 2008] (NCBI Entrez Gene Database, 2671)
Link: http://www.ncbi.nlm.nih.gov/gene/2671
Set type: interacting protein
Association: protein-protein associations from low-throughput or high-throughput protein-protein interaction data
Measurement: association by data aggregation

Genes (52):
BNIPL TIMM9 COPS2 UBC RABGGTB DIAPH1 ASCC2 GPS1 TIMM10 MYO18A MDP1 HIKESHI PARP4 BDH2 TXN BTF3L4 MIEN1 COPS8 COX17 NT5C CLU MRPL23 MRPL22 MTIF3 KIFBP
RPS15 NDUFB8 EEF1B2 ACOT11 NRDC SUGT1 OXR1 DMAC2L H1-0 SNCA TIMM8B TSLIG1 PRMT1 SULT1A2 MTRES1 UFM1 TIMM8A NDUFB4 EIF5B GADD45GIP1 APOE EIF4A3 SMAD2 HNF4A TIMM13
COPS5 BOLA2
